Organism: Rattus norvegicus
Source: miEAA, miRWalk GO mature

microRNAs (1):
- rno-miR-31a-5p

microRNA set: GO0016922 ligand dependent nuclear receptor binding
